Set: HS729 SOFT TISSUE
Species: Homo sapiens
Database: Enrichr library Cancer Cell Line Encyclopedia
Set type: genes highly expressed in a cancer cell line relative to other lines
Resource: https://portals.broadinstitute.org/ccle/home

Genes (75):
- KCNJ8 (potassium inwardly rectifying channel subfamily J member 8)
- SLITRK4 (SLIT and NTRK like family member 4)
- MEDAG (mesenteric estrogen dependent adipogenesis)
- SLIT2-IT1 (SLIT2 intronic transcript 1)
- CCDC71L (coiled-coil domain containing 71 like)
- ARHGAP28 (Rho GTPase activating protein 28)
- CDH9 (cadherin 9)
- KRTAP1-5 (keratin associated protein 1-5)
- LOC100506059
- OSR1 (odd-skipped related transcription factor 1)
- GLB1L (galactosidase beta 1 like)
- ODAD2 (outer dynein arm docking complex subunit 2)
- NXPH2 (neurexophilin 2)
- FIBIN (fin bud initiation factor homolog)
- ZNF300P1 (zinc finger protein 300 pseudogene 1)
- MGARP (mitochondria localized glutamic acid rich protein)
- MYRIP (myosin VIIA and Rab interacting protein)
- IL33 (interleukin 33)
- COL3A1 (collagen type III alpha 1 chain)
- RIOK3 (RIO kinase 3)
- DKK2 (dickkopf Wnt signaling pathway inhibitor 2)
- HOXC12 (homeobox C12)
- NBPF3 (NBPF member 3)
- HOTAIR (HOX transcript antisense RNA)
- AK5 (adenylate kinase 5)
- NLGN4Y (neuroligin 4 Y-linked)
- ITGA11 (integrin subunit alpha 11)
- ROBO4 (roundabout guidance receptor 4)
- CXCL12 (C-X-C motif chemokine ligand 12)
- ABCC9 (ATP binding cassette subfamily C member 9)
- C3orf80 (chromosome 3 open reading frame 80)
- FLJ40852
- OPN1SW (opsin 1, short wave sensitive)
- LOC100132356 (uncharacterized LOC100132356)
- ATP6V1G3 (ATPase H+ transporting V1 subunit G3)
- SFRP4 (secreted frizzled related protein 4)
- NEXN-AS1 (NEXN antisense RNA 1)
- SERPINB7 (serpin family B member 7)
- PDGFRB (platelet derived growth factor receptor beta)
- CCDC102B (coiled-coil domain containing 102B)
- LOC100507632
- SULF1 (sulfatase 1)
- FGF7 (fibroblast growth factor 7)
- MMP3 (matrix metallopeptidase 3)
- CCL7 (C-C motif chemokine ligand 7)
- GUSBP5 (GUSB pseudogene 5)
- GALNT15 (polypeptide N-acetylgalactosaminyltransferase 15)
- ZNF287 (zinc finger protein 287)
- ISLR (immunoglobulin superfamily containing leucine rich repeat)
- DPT (dermatopontin)
- LHX9 (LIM homeobox 9)
- EVC2 (EvC ciliary complex subunit 2)
- LRRC2 (leucine rich repeat containing 2)
- HAS1 (hyaluronan synthase 1)
- FRMPD4 (FERM and PDZ domain containing 4)
- PAMR1 (peptidase domain containing associated with muscle regeneration 1)
- ANGPTL2 (angiopoietin like 2)
- EBF2 (EBF transcription factor 2)
- WNT2 (Wnt family member 2)
- BGN (biglycan)
- CPA3 (carboxypeptidase A3)
- SPEF2 (sperm flagellar and cilia associated 2)
- ADAMTS5 (ADAM metallopeptidase with thrombospondin type 1 motif 5)
- IFNA8 (interferon alpha 8)
- CD248 (CD248 molecule)
- MKX (mohawk homeobox)
- LOC285084
- DCN (decorin)
- COL15A1 (collagen type XV alpha 1 chain)
- PRLR (prolactin receptor)
- LOC100652951
- ZZZ3 (zinc finger ZZ-type containing 3)
- POSTN (periostin)
- LOC338758
- GNA14 (G protein subunit alpha 14)
